GO term: granulocyte colony-stimulating factor binding
Species: Bos taurus
Database: Gene Ontology annotations
Description: Binding to granulocyte colony-stimulating factor, G-CSF.
Identifier: GO:0051916
Synonyms: G-CSF binding; granulocyte colony stimulating factor binding
Parent terms: is a cytokine binding
Aspect: molecular function
Evidence codes: IEA electronic annotation

Genes annotated directly (1):
- CSF3R (colony stimulating factor 3 receptor): enables, IEA
